Organism: Caenorhabditis elegans
Source: WormBase phenotype annotations
Further genes annotated only to more specific terms: 2119

Genes whose perturbation gives this phenotype (28):
- ain-1 (ALG-1 INteracting protein): (allele) WBPaper00042320
- alg-1 (Protein argonaute-1): (allele) WBPaper00026707; (allele) WBPaper00045183; (RNAi) WBPaper00031488
- apl-1 (Amyloid-beta-like protein): (RNAi) WBPaper00031506
- C07H6.10 (ncRNA): (allele) WBPaper00032974
- cgh-1 (ATP-dependent RNA helicase cgh-1): (allele) WBPaper00032974
- dcr-1 (Death-promoting deoxyribonuclease): (RNAi) WBPaper00036466
- F59G1.10 (ncRNA): (allele) WBPaper00001144; (allele) WB:WBVar00088774
- F59G1.12 (ncRNA): (allele) WBPaper00001144
- F59G1.13 (ncRNA): (allele) WBPaper00001144
- F59G1.4 (LisH domain-containing protein;VQ domain-containing protein): (allele) WBPaper00001144; (allele) WB:WBVar00088774
- hbl-1 (C2H2-type domain-containing protein;Hunchback-like protein): (allele) WBPaper00058684
- hmgr-1 (3-hydroxy-3-methylglutaryl coenzyme A reductase): (allele) WBPaper00040868
- let-7 (ncRNA): (allele) WBPaper00003929; (allele) WBPaper00031590; (allele) WBPaper00056201
- lin-14 (Protein lin-14): (allele) WBPaper00001144; (allele) WB:WBVar00089445
- lin-29 (C2H2-type domain-containing protein;Zinc finger transcription factor lin-29): (allele) WBPaper00031590
- lin-4 (ncRNA): (allele) WBPaper00001144; (allele) WB:WBVar00088774
- lin-46 (MoeA N-terminal and linker domain-containing protein): (allele) WBPaper00058684
- lit-1 (Serine/threonine kinase NLK): (RNAi) WBPaper00036466
- mir-241 (ncRNA): (allele) WBPaper00056201
- mir-48 (ncRNA): (allele) WBPaper00056201
- nhl-2 (B box-type domain-containing protein): (allele) WBPaper00032974
- pop-1 (Protein pop-1): (RNAi) WBPaper00036466
- sea-2 (Signal element on autosome protein 2): (RNAi) WBPaper00038300
- T23G4.128: (allele) WBPaper00005188
- T25C12.11 (ncRNA): (allele) WBPaper00001144; (allele) WB:WBVar00089445
- T25C12.12 (ncRNA): (allele) WBPaper00001144
- tlp-1 (Zinc finger protein tlp-1): (allele) WBPaper00005188
- vab-1 (Ephrin receptor 1): (allele) WBPaper00040551

Phenotype: retarded heterochronic variations
Variations that result in the deceleration of the rate, frequency or extent of the progression of an integrated living unit: an anatomical structure (which may be a subcellular structure, cell, tissue, or organ), or organism over time from an initial condition to a later condition, compared to control.
Identifier: WBPhenotype:0000438
Parent terms: is a developmental timing variant
Child terms with annotated genes: slow growth (1891); cell cleavage delayed (2); cell cycle delayed (18); cell division slow (17); delayed hatching (5); slow development (149); larval growth slow (10); developmental delay (168); P0 spindle rotation delayed early emb (13); cell cycle slow early emb (50); late stage egg laid (5); cell corpse appearance delayed (5)
